# NEK7 (NIMA related kinase 7)

Organism: Homo sapiens
Source: KEA3, BioGRID 2021 library
Content: binding partners from BioGRID

Interacting proteins (40):
- ZNF214 (zinc finger protein 214)
- PCDHGB1 (protocadherin gamma subfamily B, 1)
- NFATC1 (nuclear factor of activated T cells 1)
- NEK6 (NIMA related kinase 6)
- ZNF556 (zinc finger protein 556)
- NEK7 (NIMA related kinase 7)
- TRIM25 (tripartite motif containing 25)
- P4HA2 (prolyl 4-hydroxylase subunit alpha 2)
- DPH3 (diphthamide biosynthesis 3)
- NEK9 (NIMA related kinase 9)
- RREB1 (ras responsive element binding protein 1)
- TNF (tumor necrosis factor)
- ANKS6 (ankyrin repeat and sterile alpha motif domain containing 6)
- CBS (cystathionine beta-synthase)
- PTPN21 (protein tyrosine phosphatase non-receptor type 21)
- P4HB (prolyl 4-hydroxylase subunit beta)
- IFT122 (intraflagellar transport 122)
- DYNLL1 (dynein light chain LC8-type 1)
- ZNF669 (zinc finger protein 669)
- ZNF331 (zinc finger protein 331)
- ANKS3 (ankyrin repeat and sterile alpha motif domain containing 3)
- LAMP3 (lysosome associated membrane protein 3)
- TERF1 (telomeric repeat binding factor 1)
- GPR107 (G protein-coupled receptor 107)
- SLC39A9 (solute carrier family 39 member 9)
- NLRP3 (NLR family pyrin domain containing 3)
- LLGL2 (LLGL scribble cell polarity complex component 2)
- PLK1 (polo like kinase 1)
- CSK (C-terminal Src kinase)
- IL13RA2 (interleukin 13 receptor subunit alpha 2)
- EML4 (EMAP like 4)
- MYC (MYC proto-oncogene, bHLH transcription factor)
- SHARPIN (SHANK associated RH domain interactor)
- WDR19 (WD repeat domain 19)
- SCYL1 (SCY1 like pseudokinase 1)
- NEK8 (NIMA related kinase 8)
- TNFAIP3 (TNF alpha induced protein 3)
- PLK4 (polo like kinase 4)
- PLEKHA4 (pleckstrin homology domain containing A4)
- WDR35 (WD repeat domain 35)
